Organism: Homo sapiens
Source: HGNC gene groups

Members (13):
PPP1CB, PPEF2, PPP4C, PPP5C, PPP2CB, PPP1CC, PPP3CC, PPP2CA, PPP3CB, PPP3CA, PPP6C, PPP1CA, PPEF1

Gene group: Protein phosphatase catalytic subunits (PPP)
This family of enzymes removes phosphate groups from serine/threonine residues of proteins, thus reversing the action of serine/threonine kinase enzymes. The enzymes listed here are related by homology and most require regulatory subunits to function.
Identifier: HGNC group 693
Parent terms: subgroup of Serine/threonine phosphatases
